MLL3/4 complex (GO:0044666)
Mus musculus, miEAA, GO Annotations indirect mature

microRNAs (48):
- mmu-miR-10a-5p
- mmu-miR-10b-5p
- mmu-miR-1195
- mmu-miR-1199-5p
- mmu-miR-122-5p
- mmu-miR-1264-3p
- mmu-miR-138-5p
- mmu-miR-148a-3p
- mmu-miR-15a-5p
- mmu-miR-181a-5p
- mmu-miR-185-5p
- mmu-miR-1b-5p
- mmu-miR-297b-3p
- mmu-miR-298-5p
- mmu-miR-3062-5p
- mmu-miR-3082-5p
- mmu-miR-3089-5p
- mmu-miR-339-5p
- mmu-miR-3475-3p
- mmu-miR-363-5p
- mmu-miR-3961
- mmu-miR-466a-3p
- mmu-miR-466b-3p
- mmu-miR-466c-3p
- mmu-miR-466d-3p
- mmu-miR-466e-3p
- mmu-miR-466f-3p
- mmu-miR-466i-3p
- mmu-miR-466m-3p
- mmu-miR-466n-3p
- mmu-miR-466o-3p
- mmu-miR-466p-3p
- mmu-miR-467f
- mmu-miR-467g
- mmu-miR-5098
- mmu-miR-5114
- mmu-miR-5133
- mmu-miR-5135
- mmu-miR-541-5p
- mmu-miR-546
- mmu-miR-665-3p
- mmu-miR-669f-3p
- mmu-miR-669m-3p
- mmu-miR-706
- mmu-miR-709
- mmu-miR-758-3p
- mmu-miR-804
- mmu-miR-876-5p
